Organism: Sus scrofa
Source: Gene Ontology annotations
Aspect: molecular function
Evidence codes: IBA biological aspect of ancestor; IEA electronic annotation

Genes annotated directly (2):
- TNFRSF1A (TNF receptor superfamily member 1A): enables, IBA; IEA
- TNFRSF1B (TNF receptor superfamily member 1B): enables, IBA; IEA

Genes annotated directly: enables, IEA (5):
- A2M (alpha-2-macroglobulin)
- ADAM17 (ADAM metallopeptidase domain 17)
- MMP8 (matrix metallopeptidase 8)
- TMC8 (transmembrane channel like 8)
- TRAF2 (TNF receptor associated factor 2)

GO term: tumor necrosis factor binding
Binding to tumor necrosis factor, a proinflammatory cytokine produced by monocytes and macrophages.
Identifier: GO:0043120
Parent terms: is a cytokine binding
